Organism: Homo sapiens
Source: Harmonizome dataset PFOCR Pathway Figure Associations 2023
Set type: pathway

Genes (7):
IFNG, IFNGR1, IFNGR2, IRF9, STAT1, STAT2, STAT3

Gene set: PMC3152870__F4
Signalling pathway of type III interferons (IFNs) compared with type II and type I IFNs (Pathway Figure Optical Character Recognition, )
Study: PMC3152870
Link: https://pfocr.wikipathways.org/figures/PMC3152870__F4.html
